Organism: Mus musculus
Source: Enrichr library ENCODE Histone Modifications 2015
Set type: genes marked by a histone modification in a cell type, from ChIP-seq
Resource: http://genome.ucsc.edu/ENCODE/downloads.html

Genes (2941):
0610039K10Rik, 0610040B10Rik, 1110004F10Rik, 1110006O24Rik, 1110032F04Rik, 1110038F14Rik, 1110059E24Rik, 1110059G10Rik, 1500015A07Rik, 1700001G11Rik, 1700003G18Rik, 1700018L02Rik, 1700056E22Rik, 1700065D16Rik, 1700096K18Rik, 1700101I11Rik, 1700110C19Rik, 1700120C14Rik, 1810008I18Rik, 1810009A15Rik, 1810010H24Rik, 1810014B01Rik, 1810021B22Rik, 1810044D09Rik, 2010109A12Rik,
2010310C07Rik, 2210016L21Rik, 2310001K24Rik, 2310010J17Rik, 2310015A10Rik, 2310020H05Rik, 2310030G06Rik, 2310068J16Rik, 2410006H16Rik, 2500004C02Rik, 2510002D24Rik, 2510039O18Rik, 2610008E11Rik, 2610035D17Rik, 2610206C17Rik, 2610306M01Rik, 2610318N02Rik, 2610507I01Rik, 2700049A03Rik, 2810025M15Rik, 2900005J15Rik, 2900060B14Rik, 3110001I22RIK, 3110040N11Rik, 3300005D01Rik,
3425401B19Rik, 3830408C21Rik, 4632415L05Rik, 4632428C04Rik, 4732416N19Rik, 4732491K20Rik, 4833412C05Rik, 4921536K21Rik, 4930404I05Rik, 4930425K10Rik, 4930429F24Rik, 4930447K03Rik, 4930452A19Rik, 4930455D15Rik, 4930465K10Rik, 4930502E09Rik, 4930509E16Rik, 4930522O17Rik, 4930523C07Rik, 4930528A17Rik, 4930539J05Rik, 4930555B11Rik, 4930556M19Rik, 4930556N09Rik, 4930599N23Rik,
4931440J10Rik, 4933405D12Rik, 4933406C10Rik, 4933408J17Rik, 4933431E20Rik, 4933433G15Rik, 5330439B14Rik, 5430403N17Rik, 5730405O15Rik, 5730455P16Rik, 5730522E02Rik, 6030498E09Rik, 6430562O15Rik, 6430584L05Rik, 8030423F21Rik, 9230102K24Rik, 9230116N13Rik, 9330151L19Rik, 9330158H04Rik, 9330162B11Rik, 9330175M20Rik, 9430038I01Rik, A230028O05Rik, A230056P14Rik, A330009N23Rik,
A330035P11Rik, A330041J22Rik, A930007I19Rik, A930024E05Rik, AA388235, AA543186, AA987161, Aacs, Aar2, Aars1, Aars2, Aarsd1, Aatf, Abca8a, Abca9, Abcb10, Abcc9, Abhd16a, Abhd2, Abraxas1, Abraxas2, Acad10, Acat1, Acbd3, Acbd6,
Accs, Aco1, Acot2, Acox1, Acox3, Acoxl, Acss2, Actr1b, Actr3b, Actr5, Actr6, Acvr1, Acvr2b, Acy3, Acyp2, Adamts10, Adamts19, Adamts3, Adamts5, Adap2, Adat3, Adck1, Adcy5, Adgrf2, Adh5,
Adi1, Adnp2, Adprs, Adra1b, Afap1l1, Aff1, Afg3l1, Afg3l2, Agbl3, Agfg1, Ago1, Agpat2, Agpat5, Agt, Ahcyl1, Ahdc1, Ahsa1, AI314831, AI317395, Aifm1, Aimp1, Ajuba, Akap8, Akap8l, Akirin2,
Akna, Akr1b10, Akr1c14, Alad, Aldh16a1, Aldh1a1, Aldh2, Aldh3a2, Aldh4a1, Aldh5a1, Aldh6a1, Aldh9a1, Alg12, Alg14, Alg8, Alkbh1, Alkbh2, Alkbh3, Alkbh7, Alox12, Alpk1, Amer1, Amigo3, Ammecr1, Amz2,
Anapc1, Anapc15, Anapc4, Angptl1, Ank, Ank2, Ankfy1, Ankhd1, Ankib1, Ankrd28, Ankrd39, Ankrd44, Ankrd46, Ankrd54, Ankrd9, Anks1, Antxr1, Antxr2, Anxa1, Anxa2, Ap1g1, Ap1g2, Ap1m1, Ap2s1, Ap3d1,
Ap3m1, Ap4e1, Ap5b1, Ap5s1, Apaf1, Apbb3, Apc, Apeh, Api5, Aplf, Apln, Apmap, Apold1, Apool, Aptx, Arcn1, Arf2, Arf4, Arfip1, Por, Arhgap28, Arhgap35, Arhgdib, Arhgef19, Arhgef28,
Arid3a, Arid4b, Arih1, Arl10, Arl14ep, Arl6, Arl5c, Arl6ip4, Arl6ip5, Armc1, Armc10, Armc6, Armc8, Armh3, Arpc1a, Arpc3, Arpc4, Art4, Asb11, Asb12, Ascc2, Atad1, Atf6, Atf7, Atf7ip,
Atg10, Atg12, Atg14, Atg2b, Atg4b, Atg4c, Atoh8, Atox1, Atp11c, Atp13a1, Atp2c1, Atp5mc2, Atp5mj, Atp5mk, Atp6v0b, Atp6v1e1, Atp6v1h, Atp7a, Atrip, Atxn10, Atxn1l, Atxn7, AU019823, AU019990, AU040320,
AU041133, Aurkaip1, AW209491, AY074887, B130034C11Rik, B230208H11Rik, B230217C12Rik, B230219D22Rik, B230312C02Rik, B230319C09Rik, B3galt4, B3glct, B430319G15Rik, B4galt1, B4galt7, B930059L03Rik, Babam2, Bag6, Baiap2, Banf1, Batf2, Bbs10, Bbs2, Bbs4, Bbx,
BC002163, BC003331, BC005561, BC017158, BC017643, BC020402, BC023829, BC026590, BC027231, BC028528, BC029722, BC030867, BC031181, BC031361, BC037704, BC051226, BC053749, BC056474, BC090627, BC096441, Bcat2, Bccip, Bcdin3d, Bckdha, Bcl2l12,
Bdp1, Bend5, Bet1, Bfar, Bfsp1, Bgn, Birc3, Bkgd, Blcap, Bloc1s5, Blzf1, Bmi1, Bmper, Bmx, Bnip3l, Bola1, Bpgm, Bphl, Brd7, Brd9, Brf1, Brk1, Brpf3, Bscl2, Bsdc1,
Btbd10, Btbd2, Btbd7, Btbd8, Btbd9, Btd, Btn1a1, Bub3, Bvht, Bysl, C130074G19Rik, C1qtnf2, C2cd5, C330013E15Rik, C330018D20Rik, C87436, Ca2, Caap1, Cab39, Cabcoco1, Cabyr, Cachd1, Cacnb2, Cactin, Cage1,
Camk1, Camta2, Capn1, Capn10, Capns1, Caprin1, Capza1, Carf, Carns1, Casp1, Casp12, Casp3, Casp4, Casp8ap2, Castor2, Cavin4, Cbfa2t3, Cbll1, Cbr4, Cbx1, Cbx5, Cbx8, Ccdc117, Ccdc122, Ccdc126,
Ccdc138, Ccdc14, Ccdc160, Ccdc166, Ccdc191, Ccdc28a, Ccdc28b, Ccdc51, Ccdc68, Ccdc85c, Ccdc88a, Ccdc9, Ccdc97, Ccnd3, Ccne2, Ccnk, Ccnt1, Ccz1, Cd1d1, Cd46, Cd55, Cdadc1, Cdc16, Cdc37, Cdc37l1,
Cdc40, Cdc42ep4, Cdc5l, Cdca4, Cdca5, Cdca7l, Cdh2, Cdk17, Cdk20, Cdk5rap1, Cdk5rap2, Cdk6, Cdkal1, Cdnf, Cdr2l, Cdyl2, Cebpg, Cebpzos, Cemip2, Cenpk, Cenpm, Cenpo, Cenps, Cenpt, Cep131,
Cep162, Cep20, Cep41, Cep72, Cep76, Cep85l, Cerk, Ces3b, Cetn3, Cfap298, Cfap96, Cggbp1, Cgrrf1, Chchd3, Chchd4, Chd6, Chfr, Chkb, Chm, Chmp2b, Chn2, Chrm2, Chrna2, Chst15, Chsy1,
Churc1, Cimap1b, Cipc, Cirbp, Cisd1, Ciz1, Ckap2, Cklf, Clasrp, Clcn1, Clcn4, Clcn6, Cldn34c1, Clec2d, Clhc1, Clic1, Clint1, Clip1, Clk4, Clock, Clpb, Clpx, Clspn, Cmpk2, Cmtm6,
Cnbd2, Cnnm2, Cnot11, Cnot12, Cnot3, Cnot9, Cnst, Cntrl, Coa7, Cog1, Cog3, Cog4, Cog5, Col1a1, Col5a1, Col6a3, Colec11, Colec12, Colgalt2, Commd1, Commd10, Commd2, Commd3, Commd4, Commd6,
Copa, Copb1, Copb2, Cope, Copg1, Copg2, Cops2, Coq3, Coq5, Coq7, Coq9, Cox10, Cox11, Cox16, Cox19, Cox4i1, Cox6a2, Coxfa4, Cp, Cpap, Cpeb2, Cpeb3, Cpne1, Cpne3, Cpox,
Cpped1, Cpsf2, Cr1l, Crcp, Creb5, Creg1, Crhr2, Crim1, Crkl, Crlf2, Crlf3, Crnde, Crybb1, Cs, Cse1l, Csgalnact2, Csnk1a1, Cspg4, Cstf2, Ctbs, Ctc1, Ctcf, Ctdsp2, Cth, Ctr9,
Ctsd, Cttn, Ctu1, Cuedc2, Cul2, Cul3, Cul5, Cul9, Cwc22, Cwc27, Cwf19l1, Cwf19l2, Cxcl1, Cxcl16, Cxcr4, Cxxc1, Cxxc5, Cyb561d1, Cyb5b, Cyb5d2, Cyfip1, Cyp20a1, Cyp27a1, Cyp2j9, Cyp2u1,
Cyp4b1, Cyp4f13, Cyp4f16, Cyp51, Cysltr1, Cyyr1, D17H6S53E, D330023K18Rik, Dab2ip, Dand5, Dapk3, Dapp1, Dars2, Dcaf1, Dcbld1, Dcbld2, Dclk2, Dcn, Dcp1b, Dcps, Dctn1, Dctn4, Dctn5, Dcun1d2, Ddt,
Ddx19a, Ddx21, Ddx23, Ddx31, Ddx46, Ddx47, Ddx60, Dedd, Def8, Degs1, Dek, Dele1, Dennd10, Dennd4a, Dennd4c, Denr, Depp1, Deptor, Derl1, Derl2, Det1, Dexi, Dgat1, Dgcr8, Dgka,
Dgkb, Dglucy, Dhcr7, Dhdh, Dhfr, Dhodh, Dhrs13, Dhtkd1, Dhx30, Dhx34, Dhx38, Dhx58, Dhx9, Dipk2b, Dis3l2, Dlat, Dlg5, Dll1, Dmac2, Dmap1, Dmxl2, Dnaaf10, Dnaja2, Dnajb14, Dnajb4,
Dnajb6, Dnajc10, Dnajc11, Dnajc15, Dnajc16, Dnajc17, Dnajc2, Dnttip1, Dock1, Dock11, Dohh, Dok3, Dot1l, Dpagt1, Dph6, Dpm1, Dpp8, Dpt, Dpy19l1, Dstn, Dtd2, Dtx2, Dtx4, Dus4l, Dusp11,
Dusp18, Dusp22, Dusp3, Dusp4, Dusp5, Dvl2, Dym, Dync1li1, Dync1li2, Dysf, Dzip1l, E130006D01Rik, E130304I02Rik, E130308A19Rik, E2f2, E2f6, E330017L17Rik, E530011L22Rik, Eaf2, Ears2, Ebag9, Echdc1, Echdc3, Echs1, Ecrg4,
Ecsit, Edc3, Edc4, Eed, Eef1akmt2, Eef1b2, Eef1d, Eeig2, Eepd1, Efcab12, Efhd2, Efna4, Efr3a, Eftud2, Egflam, Ehbp1, Ehhadh, Ehmt1, Eid1, Eid2, Eif1ad, Eif2ak3, Eif2b1, Eif2b2, Eif3c,
Eif3f, Eif3i, Eif3k, Eif3m, Eif4e3, Eif4enif1, Eif4h, Eif5a, Eif6, Elf1, Elmo3, Eln, Eloc, Elp1, Elp6, Emc1, Emc3, Emc9, Emd, Eme1, Emilin1, Endod1, Endov, Engase, Eno1b,
Enox2, Enpep, Ensa, Eny2, Epb41l3, Epb41l4a, Epb41l4aos, Epb42, Epha3, Ephb3, Epm2a, Epn2, Eprn, Eps15l1, Erap1, Ercc4, Ergic2, Eri3, Erlec1, Ern1, Errfi1, Esco1, Esd, Esrrb, Etv5,
Exo1, Exoc1, Exoc2, Exoc6, Exoc6b, Exoc8, Exosc10, Exosc3, Exosc6, Exosc8, Exosc9, Extl1, Extl3, F2r, F2rl3, F3, F730035M05Rik, F8a, Faap100, Fadd, Fads2, Fahd1, Fam110d, Fam131a, Fam133b,
Fam13a, Fam151b, Fam174c, Fam199x, Fam216a, Fam219b, Fam227a, Fam228b, Fam3a, Fam3c, Fam98b, Fan1, Fancf, Far1, Fasn, Fastkd3, Fastkd5, Fbh1, Fbn2, Fbrsl1, Fbxl12os, Fbxl15, Fbxl3, Fbxl4, Fbxo16,
Fbxo38, Fbxo4, Fbxo48, Fbxo7, Fbxo8, Fbxw10, Fbxw11, Fbxw7, Fen1, Ferry3, Fes, Fhit, Fhl4, Fibin, Ficd, Fig4, Fign, Fip1l1, Fis1, Fitm2, Fkbp3, Fkbp7, Fkbp8, Fkbpl, Flad1,
Flcn, Fli1, Flt3l, Fmc1, Fmo5, Fmod, Fmr1os, Fn3k, Fnbp1l, Fntb, Fosb, Foxo4, Foxp4, Foxred1, Fra10ac1, Fras1, Frat1, Frat2, Frem2, Frmd6, Frmd8, Frs2, Ftx, Fxn, Fxr2,
Fyn, Fzd7, Fzr1, G3bp1, G3bp2, G530011O06Rik, G630025P09Rik, G6pdx, Gabarap, Gabarapl1, Gabpb2, Gal3st3, Galc, Galnt1, Galnt11, Galnt15, Gapvd1, Gar1, Gas2, Gatad1, Gatb, Gatc, Gatd3a, Gba1, Gba2,
Gbf1, Gbp2, Gbp5, Gca, Gcfc2, Gch1, Gclm, Gcsh, Gdap2, Gdi1, Gdpd5, Gem, Gemin6, Gemin7, Get3, Gfod2, Gga2, Gga3, Ggact, Ggcx, Ggnbp1, Ggnbp2, Ggps1, Ggt5, Gigyf2,
Gimap5, Gins1, Glb1, Glcci1, Glg1, Gli3, Glipr2, Glmp, Gm10033, Gm10432, Gm10494, Gm10549, Gm10790, Gm11346, Gm12359, Gm13031, Gm13446, Gm14207, Gm14379, Gm14634, Gm14858, Gm15328, Gm15471, Gm15545, Gm15772,
Gm16675, Gm16793, Gm16897, Gm17769, Gm19466, Gm19710, Gm20257, Gm20597, Gm2518, Gm3230, Gm38431, Gm4285, Gm4532, Gm5111, Gm5113, Gm5129, Gm5464, Gm6416, Gm6787, Gm826, Gm973, Gm9895, Gmeb2, Gna15, Gnai3,
Gnb2, Gne, Gng11, Gng2, Gng8, Gnpda2, Gnpnat1, Golga3, Golim4, Golph3, Gosr1, Gp1ba, Gpatch2, Gpn3, Gpr107, Gpr108, Gprasp3, Gprc5c, Gps2, Gpt2, Gpx7, Gpx8, Grap, Grb14, Greb1l,
Grhl3, Grik5, Grk3, Grwd1, Gsdmd, Gsta4, Gstcd, Gstk1, Gstm4, Gsto2, Gstp1, Gtf2a1, Gtf2a2, Gtf2b, Gtf2f1, Gtf2f2, Gtf2h2, Gtf2h4, Gtf3c2, Gtf3c5, Gtpbp1, Gtpbp10, Gtpbp3, Gusb, Gsr,
Gxylt1, H1f1, H1f3, H2ac21, H2ac22, H2ac25, H2ac4, H2ac8, H2ax, H2az2, H2bc15, H2bc7, H2bc8, H2bc9, H4c2, Hadh, Haghl, Hapln1, Harbi1, Has2, Haus2, Haus3, Haus6, Hbegf, Hccs,
Hcfc1r1, Hcst, Hdac10, Hdac8, Hddc2, Hddc3, Hdgf, Hdgfl2, Hdhd2, Hdhd3, Hdc, Hectd1, Helz, Hexd, Hey1, Hfe, Hgh1, Hic2, Hif1an, Hilpda, Hint1, Hint2, Hint3, Hivep1, Hlx,
Hmbs, Hmg20a, Hmga2, Hnrnpab, Hnrnpd, Hnrnph2, Hnrnpk, Hnrnpr, Cpd, Hopx, Hp1bp3, Hps1, Hps3, Hps5, Hps6, Hsbp1, Hsd3b7, Hspa4l, Hspbp1, Hspg2, Htra1, Hus1, Hyal1, Hyi, Iars1,
Iba57, Ibtk, Ice2, Idh3b, Idh3g, Idi1, Idua, Ier3ip1, Ifi30, Ifi44, Ifi44l, Ifih1, Ifit2, Ifit3, Ift25, Ift43, Ift52, Ift70a1, Ift70b, Ift74, Iftap, Imp3, Igsf10, Ikzf5, Il10rb,
Il17rd, Il1rl2, Il2rg, Il4i1b, Ilf2, Impdh2, Inafm1, Ing3, Ing4, Ing5, Ino80b, Ino80c, Inpp1, Inpp5j, Insig1, Rif1, Ints9, Invs, Ip6k1, Ipo13, Ipo7, Irak1bp1, Irak4, Irf2bp1, Irx2,
Isyna1, Itfg1, Itfg2, Itga3, Itga6, Itga9, Itgb5, Itm2b, Itpa, Itpripl1, Iws1, Izumo4, Jade2, Jak3, Jam2, Jdp2, Jmjd4, Jmjd8, Jpt2, Jrk, Kank1, Kansl2, Kantr, Kat2b, Kat5,
Kat6a, Katnbl1, Kbtbd12, Kbtbd6, Kbtbd7, Kcne4, Kcnip2, Kcnk6, Kcnt2, Kdelr3, Kdm1a, Kdm2b, Kdm4a, Kdm5c, Kdm5d, Khsrp, Kidins220, Mpp1, Kif24, Kif26b, Kif5b, Kifbp, Kiz, Klf13, Klf7,
Klhdc1, Klhdc2, Klhdc7a, Klhl13, Klhl17, Klhl20, Klhl30, Klhl31, Klhl4, Klhl7, Kmt2c, Knl1, Kpna1, Kpna3, Kpna4, Kptn, Kras, Krcc1, Krt80, Krtcap2, Ksr1, Kyat1, Lalba, Lamb1, Lamc1,
Lars2, Lca5, Ldaf1, Ldb2, Ldhd, Lemd2, Leng8, Letm1, Letm2, Lgalsl, LHFP, Lig3, Lims2, Lman1, Lman2, Lman2l, Lmbrd1, Lmbrd2, Lmf1, Lmod1, LOC100503496, Lpar3, Lpar4, Lpcat1, Lpin1,
Lrfn4, Lrig1, Lrig2, Lrig3, Lrmda, Lrp12, Lrp2bp, Lrpap1, Lrpprc, Lrr1, Lrrc20, Lrrc27, Lrrc41, Lrrc51, Lrrc57, Lrrc63, Lrrc8c, Lrrc8d, Lrrfip2, Lrrk1, Lrrk2, Lrrn4cl, Lsm12, Lsm14b, Lsm7,
Lum, Lyl1, Lynx1, Lypd2, Lypd8l, Lyrm2, Lyset, Lysmd2, Lysmd3, Lyst, Lztfl1, Mab21l2, Mad2l2, Madd, Maf, Maff, Mageb3, Magi3, Magoh, Magohb, Maip1, Manea, Mansc1, Maob, Map1s,
Map2k1, Map2k3os, Map2k4, Map2k5, Map3k14, Map3k2, Map3k20, Map3k6, Map3k7, Map3k7cl, Map7d1, Mapk1, Mapk1ip1l, Mapk8, Mapre2, Marchf2, Marchf7, Mas1, Masp1, Mast2, Maz, Mbd1, Mblac1, Mboat7, Mbtps1,
Mcat, Mccc2, Mcm3ap, Mcm6, Mcm8, Mcmbp, Mcrs1, Mcu, Meak7, Med1, Med11, Med16, Med17, Med21, Med28, Megf8, Meox1, Mepce, Hgf, Mettl15, Mettl18, Mettl22, Mettl24, Mettl3, Mex3b,
Mfap5, Mff, Mfn2, Mgat5, Mgp, Mia2, Mib1, Mib2, Mid1, Midn, Mien1, Mier1, Mindy2, Minpp1, Mir100hg, Mir128-2, Mir133a-1, Mir1893, Mir1901, Mir1904, Mir1960, Mir199a-1, Mir199a-2, Mir199b, Mir1a-2,
Mir208b, Mir3075, Mir3081, Mir3092, Mir30d, Mir483, Mir503, Mir5100, Mir5122, Mir5132, Mir5133, Mir5135, Mir574, Mir675, Mir707, Mir721, Mir762, Mir802, Mir99ahg, Mirlet7i, Miso1, Mitf, Mix23, Mkks, Mkln1,
Mlh3, Mlip, Mlst8, Mlycd, Mmab, Mmadhc, Mmgt1, Mmp11, Mme, Mmp14, Mmp15, Mmp19, Mnat1, Mob1a, Mob2, Mon1b, Mospd1, Mospd3, Mpdz, Mpi, Mpp7, Mpped2, Mpst, Mpzl3, Mras,
Mre11a, Mreg, Mrgpre, Mrgprf, Mrpl10, Mrpl11, Mrpl12, Mrpl16, Mrpl2, Mrpl24, Mrpl27, Mrpl3, Mrpl32, Mrpl33, Mrpl42, Mrpl48, Mrpl54, Mrpl57, Mrpl58, Mrpl9, Mrps14, Mrps18a, Mrps30, Mrps34, Mrps5,
Mrps7, Mrrf, Mrs2, Mrtfb, Mms19, Msh2, Msh3, Msl2, Msl3l2, Msmo1, Msrb1, Mst1r, Mta2, Mtbp, Mtcl1, Mtcp1, Mterf4, Mtfr2, Mtif3, Mtln, Mtmr10, Mtmr12, Mtmr9, Mtnap1, Mtr,
Mtrf1, Mturn, Mtx3, Mustn1, Mvb12b, Mvp, Myadml2, Mybl1, Mycbp2, Myct1, Myl6b, Myl9, Mylk3, Myo18b, Myo1e, Myo5a, Myo9a, Myom1, Myrf, Mzt2, Naa16, Naaa, Naalad2, Naca, Naga,
Nagk, Naglu, Nagpa, Nans, Nap1l3, Napa, Napg, Nars2, Nat8f1, Natd1, Nav1, Naxe, Nbea, Nbr1, Ncapg, Ncbp1, Ncbp3, Ncf1, Nck1, Nckap1, Nckap5, Ncoa5, Ndc1, Ndfip1, Drg1, Ndrg1,
Ndst2, Ndufa10, Ndufa2, Ndufa7, Ndufa8, Ndufa9, Ndufaf1, Ndufaf3, Ndufb10, Ndufb11, Ndufb2, Ndufb3, Ndufb5, Ndufb7, Ndufb8, Ndufc1, Ndufs1, Ndufs2, Ndufs4, Ndufs6, Ndufs8, Necap1, Nedd8, Nedd9, Nek1,
Nek3, Nek6, Nek8, Nelfa, Nemf, Nemp2, Nenf, Nepn, Neurl2, Neurl3, Nfkbid, Ngly1, Ngrn, Nhej1, Nhsl1, Nicn1, Nin, Nipal2, Nipal3, Nipsnap3b, Nit1, Nkapl, Nkiras2, Nme6, Nmnat1,
Nmnat3, Nmt1, Nmt2, Nnt, Noazfp, Nob1, Nod1, Nol12, Nol7, Nop10, Nop58, Nos3, Nox4, Npat, Nphp4, Nprl3, Nr0b2, Nr1h2, Nr1h3, Nr1h4, Nr2f6, Nr4a1, Tec, Nrap, Nrbp1,
Nrdc, Nrde2, Nrm, Nsun2, Nsun3, Nsun6, Nt5c, Nt5c1a, Nt5m, Ntaq1, Ntmt1, Nubp1, Nudcd1, Nudcd3, Nudt12, Nudt13, Nudt14, Nudt16, Nudt18, Nudt4, Nudt5, Nudt8, Nufip1, Numa1, Nup205,
Nup210, Nup43, Nup50, Nup58, Nup62, Nup85, Nup98, Nupr1, Nutf2, Nutf2-ps1, Nwd1, Oaf, Oas1c, Oas2, Oat, Obi1, Ocel1, Odf2l, Oga, Ogdhl, Ogfod3, Ogg1, Ogn, Olfml2b, Opn3,
Optn, Orai3, Orc5, Orc6, Osbp, Osbpl3, Osbpl7, Osgin1, Otc, Otub1, Otud1, Otud4, Otud7b, Ovca2, Oxa1l, Oxld1, P2ry1, P2ry14, Pacc1, Pacrgl, Paf1, Paics, Paip1, Paip2, Pak1ip1,
Pak2, Pakap, Palld, Pank4, Panx1, Papln, Papola, Papss2, Paqr7, Paqr8, Pard6b, Parm1, Parn, Parp1, Parp10, Parp11, Parp12, Parp16, Parp2, Parp3, Pask, Paxbp1, Pbdc1, Pbk, Pbld2,
Pbx1, Pcca, Pccb, Pcdh19, Pcdhga2, Pcdhgb2, Pcdhgc4, Pcdhgc5, Pcgf1, Pcid2, Pcmt1, Pcmtd2, Pcolce2, Pcsk7, Pcyt2, Pdcd10, Pdcd2l, Pdcd7, Pde12, Pde3b, Pde6d, Pdgfd, Pdha1, Pdia6, Pdik1l,
Pdk4, Pdlim3, Pdlim7, Pdp1, Pdp2, Pdxk, Pdxk-ps, Pdxp, Pdzd11, Pear1, Peg12, Peg13, Pelp1, Per2, Per3, Pes1, Pex11b, Pex19, Pex26, Pex7, Pfdn1, Pfdn2, Pfn4, Pgap2, Pgap3,
Pgghg, Pggt1b, Pgm1, Pgm3, Phactr4, Phb2, Phf1, Phf7, Phka1, Phka2, Phkb, Phkg1, Phlpp1, Phlpp2, Phospho2, Phpt1, Phtf1, Phxr4, Pi4kb, Pias4, Pick1, Pigb, Pigbos1, Pigk, Pign,
Pigo, Pigp, Pigu, Pih1d1, Pih1d2, Pik3r4, Pim1, Pim3, Pinc, Pip5k1a, Pipox, Pkd2l2, Pkia, Pla2g15, Pla2g2c, Pla2g4a, Plaa, Plaat3, Plau, Plcb3, Plcl1, Plekha1, Plekhb2, Plekhh1, Plekhh3,
Plekhm1, Plekhm3, Plgrkt, Plin2, Plpp5, Plpp7, Plscr3, Pms1, Pnkp, Pnpt1, Pnrc2, Pola1, Pola2, Pold1, Poldip2, Pole2, Pole4, Polh, Poln, Rpa2, Polr1h, Polr2e, Rbp7, Polr2i, Polr3b,
Polr3d, Polr3f, Polr3gl, Pom121, Pomt2, Pon2, Pon3, Pop5, Pop7, Postn, Ppa1, Ppat, Ppcs, Ppdpf, Ppic, Ppie, Ppig, Ppil1, Ppme1, Ppp1ca, Ppp1r12a, Ppp1r13b, Ppp1r14c, Ppp1r35, Ppp1r37,
Ppp1r3f, Ppp2r1a, Ppp2r3c, Ppp3cc, Ppp4c, Ppp6r3, Ppwd1, Prag1, Pramel12, Prcc, Prdm11, Prdm15, Prdx1, Prelp, Prepl, Prkar1a, Prkcsh, Pkd2, Prkn, Prkra, Prmt2ip, Prob1, Prorp, Pros1, Proser2,
Prox1, Prpf18, Prpf3, Prpf38b, Prpf39, Prpsap2, Prr13, Prr14, Prr14l, Prrg3, Prtg, Prxl2b, Psma2, Psma4, Psma5, Psmb1, Psmb7, Psmc5, Psmc6, Psmd1, Psmd10, Psmd12, Psmd6, Psme1, Psmg1,
Psmg2, Psmg3, Psmg4, Pspc1, Psph, Tep1, Ptgds, Ptger1, Ptgfrn, Ptgis, Ptgr1, Ptgr3, Ptgs2os, Ptpmt1, Ptpn21, Ptpn22, Ptpn3, Ptpra, Lars1, Pts, Pttg1ip, Pura, Pxmp4, Pycard, Pygb,
Pyroxd1, Qpctl, Qrich1, Qrsl1, R3hcc1l, RAB1, Rab10os, Rab11fip2, Rab18, Rab19, Rab1b, Rab23, Rab26os, Rab29, Rab2a, Rab31, Rab34, Rab3ip, Rab4a, Rab4b, Rab5b, Rab7, Rab8b, Rabep2, Rabepk,
Rabgap1, Rabif, Rabl3, Rabl6, Rac1, Rad23a, Rad23b, Ralgapa2, Ralgps1, Raly, Ramac, Ranbp6, Rangap1, Rap2c, Rasa2, Rasgrf2, Rasip1, Rasl11b, Rassf1, Rassf8, Rassf9, Raver1, Rb1cc1, Rbak, Rbbp5,
Rbbp9, Rbck1, Rbis, Rbm10, Rbm12, Rbm12b1, Rbm15b, Rbm17, Rbm22, Rbm3os, Rbm4, Rbm48, Rbm8a, Rbsn, Rc3h2, Rcbtb1, Rcc2, Rccd1, Rce1, Rchy1, Rdh13, Pan2, Reck, Rer1, Rere,
Retsat, Rev1, Rexo1, Rexo4, Rfc3, Rftn2, Rfxap, Rgp1, Rgs19, Rgs5, Rgs6, Rgs7bp, Rhbdf2, Rheb, Rictor, Rilp, Rilpl2, Ring1, Rint1, Riok1, Riok3, Ripk2, Rmi1, Rnaseh2a, Rnaseh2b,
Rnaseh2c, Rnf10, Rnf111, Rnf113a1, Rnf135, Rnf138, Rnf141, Rnf149, Rnf166, Rnf181, Rnf19b, Rnf34, Rnf5, Rngtt, Rnh1, Rnls, Robo1, Robo4, Rom1, Rora, Rorb, Rpain, Rpe, Rpf1, Rpl10a,
Rpl11, Rpl14, Rpl21, Rpl22l1, Rpl32, Rpl34, Rpl34-ps1, Rpl35a, Rpl8, Rpn2, Rpp14, Rpp25l, Rps14, Rps15a, Rps17, Rps23, Rps23rg1, Rps26, Rps27, Rps27a, Rps27rt, Rps6, Rps6ka5, Rps8, Rps9,
Rptor, Rrn3, Rrp1b, Rrp36, Rs1, Rsad1, Rsad2, Rsbn1, Rsl1, Rsl24d1, Rsph3b, Rsrc2, Rsrp1, Rsu1, Rtcb, Rtel1, Rtl8c, Rttn, Rubcnl, Rwdd2b, Rwdd3, Rxrb, Rxylt1, S100a10, S100a16,
S100pbp, Saal1, Sae1, Sall3, Sanbr, Sar1b, Sars2, Sbds, Sbno1, Sbno2, Scaf8, Scai, Scamp1, Scamp2, Scamp3, Scamp4, Scarb1, Scarna2, Scd2, Scd4, Scfd1, Scrn2, Scyl2, Sdcbp2, Sdf2,
Sdf4, Sdha, Sdhc, Sec13, Sec24a, Sec24b, Sec24c, Sec24d, Sec61a2, Sec61b, Sec61g, Sel1l, Selenbp1, Selenoo, Selenop, Selenow, Sem1, Sema6d, Senp1, Senp3, Senp5, Sephs1, Sephs2, Sepsecs, Serac1,
Serf1, Serpinb1a, Serpinb8, Serpinb9, Sesn2, Setd4, Setmar, Aig1, Wbp4, Sfpq, Sfswap, Sfxn5, Sgca, Sgcd, Sgip1, Sgsh, Sh2b3, Sh3bp4, Sh3bp5, Sh3pxd2a, Sh3tc1, Shank3, Shisa5, Shoc2, Shroom2,
Siae, Siah2, Sigmar1, Sike1, Sipa1l1, Sirpa, Sirt4, Six4, Skic8, Slc14a1, Slc15a4, Slc16a6, Slc16a7, Slc18b1, Rfc1, Slc19a2, Slc25a14, Slc25a17, Slc25a24, Slc25a3, Slc25a34, Slc25a38, Slc25a4, Slc25a40, Slc25a46,
Slc25a53, Slc27a1, Slc29a3, Slc2a10, Slc2a12, Slc31a2, Slc33a2, Slc35a2, Slc35a4, Slc35b2, Slc35d2, Slc35e2, Slc37a2, Slc38a1, Sat2, Slc38a7, Slc38a9, Slc39a6, Slc39a8, Slc41a1, Slc41a2, Slc41a3, Slc43a1, Slc43a3, Slc46a3,
Slc49a4, Slc4a1ap, Slc4a4, Slc5a6, Slc60a2-ps2, Slc68a2, Slc6a8, Slc7a8, Slc9a1, Slc9a8, Slc9d1, Slf1, Slfn9, Slx4ip, Smad1, Smap2, Smarcad1, Smc3, Smco1, Smcr8, Smdt1, Smg6, Smg7, Smim15, Smim30,
Smim7, Smim8, Smpd2, Smu1, Snap47, Snapc2, Snapc5, Snapin, Snhg12, Snhg17, Snhg18, Snhg5, Snora26, Snora78, Snord104, Snord49b, Snord55, Snrnp200, Snrnp35, Snrnp70, Snrpa1, Snrpb2, Snrpg, Sntb2, Snu13,
Snx15, Snx16, Snx17, Snx2, Snx27, Snx32, Snx4, Soat2, Acat2, Socs4, Sox12, Sox13, Spaca6, Spag1, Sparc, Sparcl1, Spart, Spast, Spata17, Spata2, Spata4, Spata6l, Spata7, Spcs1, Spcs2, Spdl1,
Specc1, Speg, Spin1, Spin4, Spink4, Spns1, Spon1, Spon2, Spopl, Sppl2a, Spr, Spry4, Spsb2, Spta1, Sptb, Sptssa, Sqle, Srarp, Srebf1, Srebf2, Srfbp1, Srgap3, Srprb, Srrm2, Srxn1,
Ss18, Ss18l2, Ssh1, Ssh2, Ssna1, Sspn, Ssr2, Ssr3, St3gal6, St6galnac2, St6galnac3, St7l, Stambpl1, Stamos, Stard4, Stard5, Stard6, Stat2, Stat5b, Stat6, Steap4, Stk38, Stk39, Stk4, Stn1,
Stoml2, Stox2, Stpg2, Strn, Stt3a, Stt3b, Stub1, Stx17, Stx18, Stx8, Stxbp5, Stxbp6, Styxl2, Sub1, Suclg1, Suds3, Sugp1, Sugp2, Sulf2, Sult1a1, Sumf1, Sumo3, Supt20, Supt7l, Surf1,
Surf2, Surf6, Suz12, Syf2, Syne2, Syngr2, Synj1, Synpo2l, Sys1, Tab1, Tacc3, Taco1, Taf13, Taf15, Taf1b, Taf5, Taf5l, Taf7, Taf8, Taf9, Taok1, Taok2, Tapt1, Tardbp, Tars1,
Tars3, Tbc1d1, Tbc1d13, Tbc1d19, Tbc1d20, Tbc1d22a, Tbc1d25, Tbc1d4, Tbcb, Tbce, Tbl1x, Tbl3, Tcaf1, Tcaim, Tceal9, Tceanc2, Tcf25, Tcim, Tcp1, Tcp11l2, Tcta, Tead4, Tedc2, Tefm, Telo2,
Ten1, Polk, Tent4b, Terc, Tex22, Tfb1m, Tfpi2, Tfpt, Tgfbr1, Tgfbrap1, Tgm2, Tgoln1, Thada, Thap3, Thap4, Thap6, Thap7, Thg1l, Thoc2, Thoc6, Thsd4, Thtpa, Tial1, Ticam1, Tifa,
Tigar, Timm10b, Timm22, Timm29, Timm9, Timp4, Tinf2, Tjp1, Tlr2, Tlr4, Tm9sf4, Tmco4, Tmco6, Tmed1, Tmed7, Tmed8, Tmem116, Tmem126b, Tmem127, Tmem128, Tmem131, Tmem132a, Tmem14a, Tmem161a, Tmem161b,
Tmem170, Tmem18, Tmem182, Tmem185b, Tmem196, Tmem201, Tmem204, Tmem208, Tmem209, Tmem212, Tmem237, Tmem256, Tmem258, Tmem260, Tmem39b, Tmem42, Tmem43, Tmem50a, Tmem53, Tmem59, Tmem62, Tmem64, Tmem68, Tmem70, Tmem71,
Tmem87b, Tmem9b, Tmie, Tmod3, Tmt1a, Tmub2, Tmx1, Tnfaip3, Tnfaip6, Tnfsf12, Tnfsf9, Tnpo2, Tnrc6a, Tnrc6b, Tnrc6c, Toe1, Tollip, Tomm34, Tomm40, Tonsl, Top2a, Top2b, Top3a, Tor1a, Tor1aip1,
Tor1b, Tox4, Tpcn1, Tpd52l2, Tpgs1, Tpgs2, Tpm2, Tpp1, Tpr, Tprkb, Traf1, Trak1, Trappc13, Trappc2, Trappc3, Trappc4, Trappc8, Trdmt1, Trdnos, Trex1, Trf, Trib3, Tril, Trim11, Trim12c,
Trim23, Trim26, Trim27, Trim28, Trim3, Trim41, Trim54, Trio, Trit1, Trmo, Trmt10a, Trmt11, Trmt1l, Trmt5, Trp53bp1, Trp53bp2, Trp53cor1, Trp53i13, Trp53inp2, Tsacc, Tsc1, Tsku, Tspan14, Tspan2, Tspan31,
Tstd2, Ttc1, Ttc19, Ttc32, Ttc33, Ttc38, Ttc39b, Ttc39c, Ttc5, Ttc8, Ttll4, Tuba1a, Tuba1c, Tubb2a, Tubd1, Tubgcp3, Tut4, Twf1, Txn2, Txndc16, Txndc9, Txnrd2, Tyw2, Tyw3, Tyw5,
Tzmp1, Uaca, Uba2, Uba1, Uba6, Ubap2, Ubash3b, Ubc, Ube2a, Ube2c, Ube2d-ps, Ube2d2a, Ube2d3, Ube2e3, Ube2f, Ube2l3, Ube2m, Ube2n, Ube2r2, Ube3b, Ube3c, Ube3d, Ubfd1, Ubiad1, Ubox5, Ubqln2,
Ubr5, Ubxn2a, Ubxn6, Ubxn8, Uchl3, Uckl1, Ucp3, Ufm1, Ufsp1, Ugcg, Uggt2, Ulk3, Unk, Unkl, Uqcc1, Uqcrfs1, Urb1, Urgcp, Uros, Usp1, Usp10, Usp15, Usp27x, Usp40, Usp7,
Utp11, Utp15, Utp6, Uty, Uvrag, Uxt, Vamp3, Vamp4, Vamp5, Vangl2, Vars1, Vash1, Vasp, Vat1, Vcf2, Vcpip1, Vegfc, Vezt, Vim, Vma22, Vmp1, Vps13c, Vps25, Vps28, Vps33a,
Vps36, Vps37a, Vps37c, Vps52, Vps54, Vps72, Vrk1, Vrk2, Vrk3, Vta1, Vti1a, Vti1b, Vwf, Wac, Wapl, Wasf1, Wasf2, Washc5, Wbp2, Wdr12, Wdr41, Wdr44, Wdr83, Wdr91, Wdsub1,
Wdtc1, Whamm, Wipf1, Wiz, Wnk1, Wrap73, Wscd1, Wt1, Xbp1, Xk, Xpa, Xpo1, Xpo5, Xpo6, Xrcc2, Xrcc5, Ybey, Yipf2, Yju2, Yju2b, Yod1, Yrdc, Ythdc1, Ythdc2, Ythdf1,
Ywhaq, Zbed3, Zbed5-ps, Zbtb14, Zbtb16, Zbtb21, Zbtb22, Zbtb3, Zbtb43, Zbtb45, Zbtb46, Zbtb48, Zbtb49, Zc3h11a, Zc3h12c, Zc3h13, Zc3h15, Zc3h8, Zc3hav1, Zc3hc1, Zcchc10, Zcchc2, Zcchc24, Zcchc3, Zdbf2,
Zdhhc1, Zdhhc12, Zdhhc15, Zdhhc20, Zdhhc21, Zdhhc5, Zdhhc6, Zdhhc7, Zfas1, Zfat, Zfhx3, Zfp105, Zfp106, Zfp108, Zfp110, Zfp119a, Zfp12, Zfp120, Zfp13, Zfp133-ps, Zfp142, Zfp182, Zfp184, Zfp229, Zfp24,
Zfp248, Zfp251, Zfp26, Zfp266, Zfp275, Zfp3, Zfp316, Zfp317, Zfp318, Zfp319, Zfp322a, Zfp324, Zfp329, Zfp334, Zfp335, Zfp383, Zfp389, Zfp397, Zfp40, Zfp408, Zfp410, Zfp414, Zfp422, Zfp426, Zfp446,
Zfp454, Zfp457, Zfp472, Zfp473, Zfp507, Zfp51, Zfp511, Zfp512b, Zfp518a, Zfp523, Zfp526, Zfp551, Zfp563, Zfp598, Zfp60, Zfp605, Zfp607a, Zfp607b, Zfp61, Zfp619, Zfp637, Zfp64, Zfp65, Zfp652os, Zfp658,
Zfp668, Zfp709, Zfp712, Zfp746, Zfp748, Zfp760, Zfp763, Zfp764l1, Zfp770, Zfp78, Zfp784, Zfp799, Zfp809, Zfp810, Zfp82, Zfp820, Zfp85, Zfp866, Zfp867, Zfp868, Zfp871, Zfp873, Zfp879, Zfp882, Zfp9,
Zfp90, Zfp93, Zfp933, Zfp935, Zfp938, Zfp939, Zfp945, Zfp946, Zfp948, Zfp953, Zfp954, Zfp958, Zfp961, Zfp963, Zfp964, Zfp974, Zfp983, Zfx, Zfyve1, Zfyve19, Zkscan17, Zkscan5, Zkscan6, Zmpste24, Zmym1,
Zmym3, Zmym4, Zmynd12, Znfx1, Znrf2, Zpbp2, Zranb2, Zscan26, Zswim5, Zswim9, Zup1, Zwilch, Zwint

Gene set: H3K27ac heart mm9
